B-cell lymphoma
Homo sapiens, Alliance of Genome Resources disease annotations

A non-Hodgkin lymphoma that has material basis in B cells.

Identifier: DOID:707
Synonyms: B-cell lymphocytic neoplasm; B-cell lymphomas; B-Cell Non-Hodgkin Lymphoma, Somatic; B-cell non-Hodgkins lymphoma
Parent terms: is a non-Hodgkin lymphoma; is a leukocyte disease
Child terms with annotated genes: mantle cell lymphoma (7); marginal zone lymphoma (6); follicular lymphoma (12); lymphoplasmacytic lymphoma (7); B-lymphoblastic leukemia/lymphoma (48); large B-cell lymphoma (21); mature B-cell neoplasm (106)
Evidence codes: IAGP association of genotype and phenotype; IDA direct assay; IEA electronic annotation; IEP expression pattern; IMP mutant phenotype

Associated genes (12):
- ABCG2 (ATP binding cassette subfamily G member 2 (JR blood group)): implicated, IAGP PMID:21918980
- AICDA (activation induced cytidine deaminase): marker, IEP PMID:18090274
- BCL6 (BCL6 transcription repressor): implicated, IAGP PMID:11821949
- BRD2 (bromodomain containing 2): implicated, IMP PMID:14563639
- BTK (Bruton tyrosine kinase): implicated, IMP PMID:28348046
- CD40 (CD40 molecule): implicated, IMP PMID:20616215
- EZH2 (enhancer of zeste 2 polycomb repressive complex 2 subunit): implicated via orthology, IEA based on Ezh2 (Mmu) | implicated, IMP PMID:29456795
- IL21R (interleukin 21 receptor): implicated, IAGP PMID:11821949
- LGALS1 (galectin 1): marker via orthology, IEA based on Lgals1 (Rno)
- NFATC2 (nuclear factor of activated T cells 2): implicated, IAGP
- SDC1 (syndecan 1): marker, IEP PMID:11157493
- TFRC (transferrin receptor): implicated, IDA PMID:26325374

Further genes annotated to more specific terms (141):
H19, ERCC1, PON1, NOTCH2, CCDC50, LIG4, BIRC3, FASLG, THBD, FLT3, MEFV, SPP1, BCL10, TGFB1, GNAS, ENG, F3, GSTT1, FGG, BCL2, GPX1, HK1, TNFSF13, RBP1, ACE,
CBL, XRCC1, MYB, CCND2, XRCC3, NONO, B2M, XRCC5, FCGR3A, CFHR1, TNF, TNFRSF17, DKC1, MIR17, CD79B, CALR, F13A1, CDKN2A, CD40LG, CCND1, TERT, BCL2L2, CYP2C19, TP53, CHI3L1,
KDSR, PML, MYD88, TFPI, BCL2L10, NQO1, PRDM1, ATP6V1B1, MET, XPO5, IKZF1, IRF8, RANBP2, MTR, GPX3, MIR21, FTO, CCN1, CXCR4, MAF, NRAS, IFNG, BCL11A, CD46, DNMT3B,
CD22, STAT5A, HFE, MTHFR, GSTM1, DICER1, ICAM1, IL1RN, HLA-DQB1, FAS, IL6, IL1B, DIS3, EPHX1, CYP3A5, MIR155, GSTP1, PF4, IL10, DSG2, ABL1, APOE, CYP1A1, MKI67, ATP6V1B2,
SPARC, IL4R, NOX1, HLA-DQA1, MIR320A, MS4A1, VEGFA, SOD2, ALB, TYMS, RRAGC, PRAME, KRAS, CD86, NFKBIA, IRF4, NEFH, XRCC4, MTRR, ERCC2, RARRES1, ROBO1, AKR1C3, MYC, EXOSC2,
XDH, CTLA4, POLR1G, CARD11, TNFRSF10A, CCND3, SMURF2, MIR23B, FLT3LG, FCGR2A, RRAGD, VMA21, PECAM1, IL1A, IGF2R, CBX7
